Organism: Homo sapiens
Source: Enrichr library GO Biological Process 2026
Set type: genes annotated to a Gene Ontology biological process
Resource: http://www.geneontology.org/

Genes (13):
- THBD (thrombomodulin)
- SERPINE1 (serpin family E member 1)
- APOE (apolipoprotein E)
- SERPINE2 (serpin family E member 2)
- TFPI (tissue factor pathway inhibitor)
- KNG1 (kininogen 1)
- APOH (apolipoprotein H)
- VTN (vitronectin)
- ADTRP (androgen dependent TFPI regulating protein)
- PF4 (platelet factor 4)
- F2 (coagulation factor II, thrombin)
- EDN1 (endothelin 1)
- PROC (protein C, inactivator of coagulation factors Va and VIIIa)

Gene list: Negative Regulation of Hemostasis (GO:1900047)
